# Tudor domain

Organism: Homo sapiens
Source: Harmonizome dataset InterPro Predicted Protein Domain Annotations
Set type: protein domain
Association: protein-protein domain associations by sequence similarity to domain signatures
Measurement: association by computational motif search

Genes (28):
AKAP1, ALG13, ARID4A, ARID4B, KDM4A, KDM4B, KDM4C, LBR, MTF2, PHF1, PHF19, PHF20, PHF20L1, RNF17, SETDB1, SMN1, SMNDC1, SND1, STK31, TDRD1, TDRD10, TDRD12, TDRD3, TDRD5, TDRD6,
TDRD7, TDRD9, TDRKH

Link: https://www.ebi.ac.uk/interpro/entry/IPR002999
